# ZIC2 (Zic family zinc finger 2)

Organism: Homo sapiens
Source: ChEA3 tissue library, other lower GI
Content: genes co-expressed with the factor in samples of this tissue

Co-expressed genes (300):
ZIC4, ZIC1, ZIC5, SBK2, GAL3ST3, RP5-1158E12.2, ABCA4, CTC-432M15.3, SOSTDC1, RP11-529A4.4, SPOCK2, LRRN4, AC009237.17, AC009238.7, SSX1, HOXC13, MAGEC2, GJA8, FLG, IGFL1, CTD-2127O16.2, CRIPTOP7, LEUTX, TRIM49C, CLDN16,
TRIM49, CDH6, PRAMEF2, MAGEC1, RP11-432M8.17, SUMO2P1, KRT75, RP11-688H10.1, FOXR2, TRIM53AP, TRIM49D1, RP11-432M8.11, MRPL45P1, OR2T3, CT47A7, WFDC9, AC090774.2, TRIM53BP, RP1-253B10.1, TRIM43, TARDBPP1, MRGPRX1, RP11-554D14.4, TRIM53CP, CTC-459F4.7,
ABLIM1, KRT6A, RP4-789D17.4, MARK2P5, RP11-554D14.3, PRAMEF27, PRAMEF5, TRBV5-7, RP11-548K12.4, TRBV7-4, IGFL1P1, COL11A1, AC093698.4, MAGEA11, EYA4, RP11-746M1.2, CLDN1, SSX2, TRBV5-4, TRIM51BP, RP11-366M4.19, TRBV5-8, PRAMEF34P, RP11-415I12.2, OR13K1P,
TAF9P3, RP11-322L17.1, MAGEA12, AC002075.3, LONRF2P1, MYL7, SOD2P1, AC005758.1, BCRP9, RP11-321E2.8, RP11-807H22.6, WNT10A, AP000705.6, MRPL49P2, OR2T2, PRAMEF12, RP4-775C13.3, UPK3B, CARS1P2, AC009237.16, PDSS1P2, FKBP1AP2, AMBN, RP11-811I15.1, MBD3L2,
GTF3AP2, RP11-447G11.1, HMGN1P17, GYG1P2, RP11-432M8.9, PRDM13, MTND2P23, RP11-134E15.1, ACTN4, H2AC9P, RP11-252I13.1, UBTFL3, KLK5, AC254944.1, H2BW1, RP11-698E18.1, OTX1, OR5AW1P, DHFRP1, RP11-547M24.1, RP11-548B3.3, KRTAP19-7, PRPF19P1, RARRES2P8, RP11-478L17.1,
SSU72L1, TRBV7-7, RP11-25D10.2, RP11-321E2.13, OR2T11, KRT80, OR7E19P, SSU72L4, MBD3L3, FSCB, RP11-432M8.8, AC009238.8, SNRPD2P2, RP1-179P9.3, FAT2, AC104389.32, CTB-161J7.2, ATP6V1E1P1, CALHM4, SLC6A15, TRBV17, CCKAR, GRIN2B, SSU72L6, PRAMEF8,
EPCIP, GNG5B, RNASEH1P2, RP11-69L16.6, SELENOV, OVOL3, RP11-419C19.1, RP11-466C23.5, SLC38A8, RP11-344E13.1, TBX20, SLC48A1, TENT5D, RP11-286B5.1, PDCL2, NKX2-4, CTC-534B23.1, RGS7, TRBV12-2, GPR45, EPHA7, RP11-123C21.1, SLC7A5, ZNF619P1, YBX1,
OR11N1P, SSX2B, RP5-862P8.3, RP11-167P23.4, CTD-2535P7.2, PRAMEF4, RP11-1079J22.1, RP11-1324A7.2, RP11-476J6.1, RP11-554D14.5, RP11-702C7.2, RP11-560I19.2, RP11-50D9.4, RP11-12D5.3, RP11-9G10.1, WFDC10A, NDUFB4P9, RP4-663N10.2, AKAP8P1, MAGEA3, HIGD1AP15, ALPK2, MBD3L4, EMX1, RP11-188I24.1,
TRBV12-5, TEX36, OR51M1, WFDC13, APLP1, RP11-351I24.3, RP11-680E19.2, PPP4R3C, PLK2, CDH2, RP11-548K12.10, FGF18, DLX4, OR2G6, RPE65, RPL31P61, AC000362.1, SLC4A10, ANKRD1, RP11-735A19.2, GRID2, GRM8, TRBV12-1, ZFP64P1, OR51B8P,
CRB2, HMGN3P1, OR2T34, PCDHAC2, AC006262.11, SCGB1C2, CPNE4, VIT, RP11-287D1.3, RP11-1113L8.6, RP11-536C10.26, SLC2A3P1, AC079741.2, RDH8, PCDHA12, PRAMEF7, AJUBA, OR2W3, LGALS14, YWHAEP1, RASSF8, OR10A3, AC021876.4, RP11-321E2.10, RPSAP44,
RP11-305F5.2, LL0XNC01-138C3.2, TRIM43B, VN1R28P, PCDHGC4, HMGA1P7, LSM12P1, TRIM48, RNASEH1P1, ST13P14, BP-2171C21.5, SLC2A12, SIGLEC30P, PODXL, PRAMEF14, ENTREP2, OR2T32P, ISL1, CPA4, PHF2P2, CES5AP1, TRBV7-8, ANKH, KLF18, PIGCP2,
RP11-520B13.8, AKT2, AC008171.1, CTD-2311B13.10, CCNI, CTD-2515C13.1, RP11-731C17.1, C13orf42, UCHL1, HTR2C, SAMD4B, YPEL5P1, AC004006.2, CDK15, CRLS1, AC009517.2, KCNB2, RP11-561N12.2, SERPINB12, MAP1B, RP11-480D4.4, OTX2, PSMC1P4, TENM2, KRT8P10
